TST
Homo sapiens, Harmonizome dataset Pathway Commons Protein-Protein Interactions

thiosulfate sulfurtransferase (rhodanese). This is one of two neighboring genes encoding similar proteins that each contain two rhodanese domains. The encoded protein is localized to the mitochondria and catalyzes the conversion of thiosulfate and cyanide to thiocyanate and sulfite. In addition, the protein interacts with 5S ribosomal RNA and facilitates its import into the mitochondria. Alternative splicing results in multiple transcript variants. [provided by RefSeq, Jul 2012] (NCBI Entrez Gene Database, 7263)

Link: http://www.ncbi.nlm.nih.gov/gene/7263
Set type: interacting protein
Association: protein-protein associations from low-throughput or high-throughput protein-protein interaction data
Measurement: association by data aggregation

Genes (14):
- AIFM1 (apoptosis inducing factor mitochondria associated 1)
- HPDL (4-hydroxyphenylpyruvate dioxygenase like)
- NEDD8 (NEDD8 ubiquitin like modifier)
- NHERF2 (NHERF family PDZ scaffold protein 2)
- PRSS1 (serine protease 1)
- PSMB2 (proteasome 20S subunit beta 2)
- PSMD7 (proteasome 26S subunit, non-ATPase 7)
- S100A16 (S100 calcium binding protein A16)
- SEC22B (SEC22 homolog B, vesicle trafficking protein)
- SEPTIN11 (septin 11)
- SNRPA (small nuclear ribonucleoprotein polypeptide A)
- SQOR (sulfide quinone oxidoreductase)
- UBC (ubiquitin C)
- UBE2M (ubiquitin conjugating enzyme E2 M)
